SIX1 (SIX homeobox 1)
Homo sapiens, ChEA3 tissue library, all tissues

Content: genes co-expressed with the factor in samples of this tissue

Co-expressed genes (300):
MEOX2, WIF1, HOXD10, SIX4, SCN4B, FZD1, HOXC10, AC009336.19, MYOZ1, SGCA, ATP2A1, TGFB2, CACNA1S, DKK2, SLN, TNNT3, CASQ1, PYGM, AMPD1, MYBPC2, SYPL2, MYF6, TPM2, CDC50B, TNNI2,
HOXD9, MYLK2, ANKRD23, ENO3, TMOD4, TNNC2, TXLNB, TNNT1, KLHL41, MYOT, KLHL38, SOSTDC1, C10orf71, MYBPC1, CKM, SCN4A, FITM1, CACNG1, ADAMTSL1, RYR1, SMTNL1, FHL3, MYH2, ACTA1, STAC3,
PNMA5, MYL1, ASB10, ADSS1, MYADML2, HOXD4, HOXD1, PPDPFL, CA3, PGM1, SMTNL2, FBP2, DHRS7C, RPL3L, PACSIN3, PDLIM3, POU4F2, TMTC2, SMCO1, TRDN, PRKAG3, TMEM38A, MYPN, FHL1, EDNRA,
UCP3, NT5C1A, PPP1R3C, DUSP13B, JPH2, HJV, VGLL2, TMEM52, COX6A2, SHISA4, TRIM54, DCAF6, RP11-766F14.2, LRRC14B, PEBP4, APOBEC2, PLPP7, TBX15, FYCO1, PERM1, CORO6, TCAP, PPP1R3A, COL5A2, MEOX1,
PGAM2, KCNJ12, ACTN3, SVIL, KLHL40, LRRC39, RAPSN, ASB5, MB, TCEA3, SEMA6C, ART1, USP13, XIRP2, CACNG6, TNNI1, NEB, LMOD2, AGL, SGCG, PCDHGB1, PHKA1, SH3BGR, CAVIN4, NR2F2,
SRL, RPL7P3, YIPF7, MYH1, TNNC1, MYL11, COQ8A, PKDCC, CALML6, HSPB2-C11orf52, OBSCN, JPH1, MYOZ3, STBD1, RBM24, ANXA1, PROB1, TSPAN9, ASB2, RP6-24A23.6, POPDC3, DUSP29, STYXL2, CFL2, SPEG,
LRRC20, GYS1, HSPB2, TNFRSF19, PFKFB1, HSPB6, OSR1, CMYA5, SRPK3, CLCN1, AC013461.1, GAMT, SYNPO, ALCAM, MYO18B, EGFLAM, AMOTL1, HOXC11, LDB3, CAND2, ABRA, YBX3, HSPB8, FBXO40, MYOM3,
LMCD1, SMYD1, ALPK3, CAP2, KIF1C, SMPX, HOXD11, TEAD1, EMILIN3, CAV1, UNC45B, NRAP, BIN1, DYRK1B, MYOM1, TBX2, MSS51, SETD7, TACC2, CYB5R1, RRAD, LGALS1, CKMT2, RTN2, ADGRA3,
COL5A1, EPHA5, CSRP3, CLIC5, RP11-451G4.2, KLHL31, HOXD3, ASB15, POGLUT3, MACROD1, WNT9A, PFKM, ART3, FXYD1, ACTN2, NFE2L1, HOXC12, DDR2, ANKRD2, CLTCL1, CRAT, ANXA2, NEXN, MAMSTR, LRRC2,
FBXO32, SNTA1, MYOM2, PRSS23, ATP2A2, NR2F1, BTBD1, LAMB2, GPD1L, OPTN, SYNPO2L, SSPN, CIMIP2B, PDLIM7, PARVA, HOXD13, DES, PRKACA, MAPK12, ZBTB47, SLC25A4, CACNB1, CH17-472G23.4, MUSTN1, TTN,
EYA4, CDH15, CUEDC1, SYNPO2, KBTBD12, CAVIN3, MAP4, LMO7, LRRC38, SLC20A2, NT5E, HDLBP, PADI2, LDHD, CAV3, FKBP10, SYNM, ICMT, ACHE, MYH7, MAGEA4, PALLD, TBX18, ITGA7, S100A16,
MYOG, LOXL2, NFATC4, TUBB4B, RAD23A, RRAGA, ABLIM2, MAST2, TRIP10, ZNF703, STEAP3, CST2, CHRNA1, EHD2, KANK4, PLCD4, CRTAP, LAMC1, SH3PXD2A, AK1, CAPN2, NHERF2, RP11-64B16.2, HOXC4, PPIC
